# HOTTIP

Organism: Homo sapiens
Source: miEAA, miRTarBase mature

microRNAs (1):
- hsa-miR-125b-5p
